nuclear-transcribed mRNA catabolic process, deadenylation-dependent decay
Saccharomyces cerevisiae S288C, Gene Ontology annotations

A major pathway of degradation of nuclear-transcribed mRNAs that proceeds through a series of ordered steps that includes poly(A) tail shortening and that can regulate mRNA stability.

Identifier: GO:0000288
Synonyms: deadenylation-dependent mRNA decay; mRNA breakdown, deadenylation-dependent decay; mRNA catabolic process, deadenylation-dependent; mRNA catabolic process, deadenylylation-dependent; mRNA catabolism, deadenylation-dependent; mRNA catabolism, deadenylylation-dependent
Parent terms: is a nuclear-transcribed mRNA catabolic process; is a mRNA destabilization
Child terms with annotated genes: nuclear-transcribed mRNA poly(A) tail shortening (15); deadenylation-dependent decapping of nuclear-transcribed mRNA (19)
Aspect: biological process
Evidence codes: IBA biological aspect of ancestor; IDA direct assay; IEA electronic annotation; IGI genetic interaction; IMP mutant phenotype; NAS non-traceable author statement; TAS traceable author statement

Genes annotated directly (16):
- PAN2 (poly(A)-specific ribonuclease): involved in, IEA
- PUF3 (mRNA-binding protein PUF3): involved in, IMP PMID:11101532; IBA; IEA
- TPA1 (oxidative DNA demethylase): involved in, IMP PMID:16809762
- CDC39 (CCR4-NOT core subunit CDC39): involved in, IDA PMID:11889048; IMP PMID:11889048; IBA
- JSN1 (Jsn1p): involved in, IGI with PUF4, MPT5, PUF3, PUF2 PMID:11101532; IBA; IEA
- RPB7 (DNA-directed RNA polymerase II subunit RPB7): involved in, NAS PMID:16357218
- PAN3 (PAN-complex poly(A)-binding subunit PAN3): involved in, IEA
- CCR4 (CCR4-NOT core exoribonuclease subunit CCR4): involved in, IDA PMID:11889048; IMP PMID:11889048
- PUF2 (Puf2p): involved in, IMP PMID:11101532; IBA; IEA
- DCS1 (5'-(N(7)-methyl 5'-triphosphoguanosine)-(mRNA) diphosphatase): involved in, IMP PMID:12198172; TAS PMID:22985415
- PUF4 (Puf4p): involved in, IGI with MPT5, JSN1, PUF3, PUF2 PMID:11101532; IDA (has input HO) PMID:17389596
- POP2 (CCR4-NOT core DEDD family RNase subunit POP2): involved in, IBA
- SUP35 (translation termination factor GTPase eRF3): involved in, IMP PMID:12923185; IEA
- LSM1 (Lsm1p): involved in, IMP PMID:10747033
- RPB4 (DNA-directed RNA polymerase II subunit RPB4): involved in, IMP PMID:16357218; NAS PMID:16357218
- CDC36 (CCR4-NOT core subunit CDC36): involved in, IDA PMID:11889048; IMP PMID:11889048

Complexes and other annotated entities (1):
- RPB4-RPB7 subcomplex: involved in, NAS PMID:16357218

Further genes annotated to more specific terms (23):
- CAF130 (CCR4-NOT core subunit CAF130)
- CAF40 (CCR4-NOT core subunit CAF40)
- DCP1 (Dcp1p)
- DCP2 (decapping enzyme complex catalytic subunit)
- DCS2 (5'-(N(7)-methyl 5'-triphosphoguanosine)-(mRNA) diphosphatase)
- DHH1 (DExD/H-box ATP-dependent RNA helicase DHH1)
- EAP1 (Eap1p)
- EDC1 (Edc1p)
- EDC2 (Edc2p)
- LSM2 (Sm-like protein LSM2)
- LSM3 (U4/U6-U5 snRNP complex subunit LSM3)
- LSM4 (U6 snRNA complex subunit LSM4)
- LSM5 (RNA-binding protein LSM5)
- LSM6 (U4/U6-U5 snRNP complex subunit LSM6)
- LSM7 (Sm-like protein LSM7)
- MOT2 (CCR4-NOT core ubiquitin-protein ligase subunit MOT2)
- NGL1 (RNA exonuclease)
- NGL2 (RNA exonuclease)
- NGL3 (3'-5' poly(A) RNA exonuclease)
- NOT3 (CCR4-NOT core subunit NOT3)
- NOT5 (CCR4-NOT core subunit NOT5)
- PAT1 (deadenylation-dependent mRNA-decapping factor PAT1)
- VTS1 (Vts1p)
